Organism: Homo sapiens
Source: Enrichr library Azimuth 2023
Set type: marker genes of a cell type
Resource: https://azimuth.hubmapconsortium.org/

Genes (9):
CTSL LGALS1 FCER1G ACP5 LAPTM5 TYROBP CD68 AIF1 EMP3

Set: Lung V2 (HLCA)-ann Level 5-Monocyte Derived Mφ
